Organism: Homo sapiens
Source: Rat Genome Database disease ontology annotations
Evidence codes: IAGP association of genotype and phenotype

Genes annotated directly (1):
- NSMF (NMDA receptor synaptonuclear signaling and neuronal migration factor): IAGP from ClinVar; IAGP from OMIM; IAGP from ClinVar PMID:25741868; 1 more

Disease: hypogonadotropic hypogonadism 9 with or without anosmia
A hypogonadotropic hypogonadism that is characterized by autosomal dominant inheritance and has material basis in heterozygous mutation in the NELF gene on chromosome 9q34, sometimes in association with mutation in another gene.
Identifier: DOID:0090085
Synonyms: HH9; NSMF-RELATED CONDITION
Parent terms: is a autosomal dominant disease; is a hypogonadotropic hypogonadism; is a Olfaction Disorders
